MYEOV (Homo sapiens): relations recorded in curated interaction databases

MYEOV interacts with BAG6 (BioGRID) [PMID 33961781]; CFTR (IntAct) [PMID 35156780]; CNN1 (IntAct/BioGRID) [PMID 28514442, 33961781]; DAZAP2 (IntAct/BioGRID) [PMID 32296183]; GET4 (BioGRID) [PMID 33961781]; OPTN (IntAct) [PMID 32814053]; PCBP3 (BioGRID) [PMID 33961781]; PCK1 (BioGRID) [PMID 33961781]; PRTFDC1 (IntAct/BioGRID) [PMID 26186194, 28514442]; PYGM (BioGRID) [PMID 33961781]; RIGI (BioGRID) [PMID 32513696]; SUFU (BioGRID) [PMID 33961781]; TRIP13 (IntAct/BioGRID) [PMID 32296183]; TUBB8 (BioGRID) [PMID 33961781]; UBL4A (BioGRID) [PMID 33961781]; UBQLN4 (BioGRID) [PMID 33961781].